# GOMF_MICROTUBULE_MINUS_END_BINDING

Organism: Homo sapiens
Source: MSigDB 2026.2.Hs, GO molecular function

microtubule minus-end binding

Members (13):
CAMSAP1 CAMSAP2 CAMSAP3 HAUS4 HAUS7 KANSL3 MACF1 NUMA1 TUBGCP2 TUBGCP3 TUBGCP4 TUBGCP5 TUBGCP6

Exact source: GO:0051011
